L-glutamate transmembrane transport
Gallus gallus, Gene Ontology annotations

The directed movement of L-glutamate across a membrane by means of some agent such as a transporter or a pore.

Identifier: GO:0015813
Parent terms: is a L-glutamate import; is a L-alpha-amino acid transmembrane transport
Child terms with annotated genes: L-glutamate import across plasma membrane (3)
Aspect: biological process
Evidence codes: IBA biological aspect of ancestor; IEA electronic annotation; ISS sequence or structural similarity

Genes annotated directly (3):
- ARL6IP5 (ADP ribosylation factor like GTPase 6 interacting protein 5): involved in, ISS
- LOC428322 (excitatory amino acid transporter 5-like): involved in, IBA
- SLC1A4 (solute carrier family 1 member 4): involved in, IBA

Genes annotated directly: involved in, IEA (8):
- SLC17A8 (solute carrier family 17 member 8)
- SLC1A2 (solute carrier family 1 member 2)
- SLC1A3 (solute carrier family 1 member 3)
- SLC1A6 (solute carrier family 1 (high affinity aspartate/glutamate transporter), member 6)
- SLC38A6 (solute carrier family 38 member 6)
- SLC3A1 (solute carrier family 3 member 1)
- SLC7A11 (solute carrier family 7 member 11)
- TTYH3 (tweety family member 3)

Genes annotated directly: involved in, IBA; IEA (4):
SLC1A1, SLC1A7, SLC25A12, SLC25A22
